Organism: Homo sapiens
Source: Harmonizome dataset HPO Gene-Disease Associations
Set type: phenotype
Association: gene-phenotype associations by mapping disease genes to disease phenotypes
Measurement: association by data aggregation

Genes (142):
- RAB3GAP2 (RAB3 GTPase activating non-catalytic protein subunit 2)
- RAD51C (RAD51 paralog C)
- ESCO2 (establishment of sister chromatid cohesion N-acetyltransferase 2)
- NOG (noggin)
- COL2A1 (collagen type II alpha 1 chain)
- MAP2K2 (mitogen-activated protein kinase kinase 2)
- RFC2 (replication factor C subunit 2)
- IFITM5 (interferon induced transmembrane protein 5)
- NIPBL (NIPBL cohesin loading factor)
- ERCC1 (ERCC excision repair 1, endonuclease non-catalytic subunit)
- GSC (goosecoid homeobox)
- BRAF (B-Raf proto-oncogene, serine/threonine kinase)
- MASP1 (MBL associated serine protease 1)
- PTPN11 (protein tyrosine phosphatase non-receptor type 11)
- WNT7A (Wnt family member 7A)
- CCDC8 (coiled-coil domain containing 8 subunit of 3M complex)
- SMC1A (structural maintenance of chromosomes 1A)
- FKBP10 (FKBP prolyl isomerase 10)
- BHLHA9 (basic helix-loop-helix family member a9)
- BAZ1B (bromodomain adjacent to zinc finger domain 1B)
- CANT1 (calcium activated nucleotidase 1)
- PITX1 (paired like homeodomain 1)
- FGFR2 (fibroblast growth factor receptor 2)
- ELN (elastin)
- TBL2 (transducin beta like 2)
- RAI1 (retinoic acid induced 1)
- TNNI2 (troponin I2, fast skeletal type)
- PCNT (pericentrin)
- TBX3 (T-box transcription factor 3)
- A2ML1 (alpha-2-macroglobulin like 1)
- GTF2IRD1 (GTF2I repeat domain containing 1)
- RAF1 (Raf-1 proto-oncogene, serine/threonine kinase)
- FANCI (FA complementation group I)
- PIGT (phosphatidylinositol glycan anchor biosynthesis class T)
- DHCR7 (7-dehydrocholesterol reductase)
- FANCM (FA complementation group M)
- SOS1 (SOS Ras/Rac guanine nucleotide exchange factor 1)
- BANF1 (barrier to autointegration nuclear assembly factor 1)
- PIEZO2 (piezo type mechanosensitive ion channel component 2)
- TBX22 (T-box transcription factor 22)
- BCOR (BCL6 corepressor)
- ASXL1 (ASXL transcriptional regulator 1)
- CHN1 (chimerin 1)
- SALL4 (spalt like transcription factor 4)
- FGF9 (fibroblast growth factor 9)
- ZBTB16 (zinc finger and BTB domain containing 16)
- B4GALT7 (beta-1,4-galactosyltransferase 7)
- COL27A1 (collagen type XXVII alpha 1 chain)
- EXT1 (exostosin glycosyltransferase 1)
- HOXD13 (homeobox D13)
- AGA (aspartylglucosaminidase)
- FANCB (FA complementation group B)
- FLNB (filamin B)
- B3GAT3 (beta-1,3-glucuronyltransferase 3)
- RIT1 (Ras like without CAAX 1)
- PALB2 (partner and localizer of BRCA2)
- CHRNG (cholinergic receptor nicotinic gamma subunit)
- ERCC4 (ERCC excision repair 4, endonuclease catalytic subunit)
- FANCG (FA complementation group G)
- FANCL (FA complementation group L)
- COL11A1 (collagen type XI alpha 1 chain)
- RPL26 (ribosomal protein L26)
- FANCD2 (FA complementation group D2)
- RBM10 (RNA binding motif protein 10)
- TGFB1 (transforming growth factor beta 1)
- TRIP11 (thyroid hormone receptor interactor 11)
- SKI (SKI proto-oncogene)
- MMP13 (matrix metallopeptidase 13)
- TBX15 (T-box transcription factor 15)
- CREBBP (CREB binding lysine acetyltransferase)
- GPC6 (glypican 6)
- SLX4 (SLX4 structure-specific endonuclease subunit)
- CHST3 (carbohydrate sulfotransferase 3)
- RAD21 (RAD21 cohesin complex component)
- BRIP1 (BRCA1 interacting DNA helicase 1)
- P3H1 (prolyl 3-hydroxylase 1)
- FGFR3 (fibroblast growth factor receptor 3)
- KAT6B (lysine acetyltransferase 6B)
- PDE4D (phosphodiesterase 4D)
- TBX5 (T-box transcription factor 5)
- FANCF (FA complementation group F)
- KIF22 (kinesin family member 22)
- FANCC (FA complementation group C)
- RPS19 (ribosomal protein S19)
- ATR (ATR checkpoint kinase)
- CLIP2 (CAP-Gly domain containing linker protein 2)
- MYH3 (myosin heavy chain 3)
- IHH (Indian hedgehog signaling molecule)
- NOTCH2 (notch receptor 2)
- SEMA3E (semaphorin 3E)
- MIPOL1 (mirror-image polydactyly 1)
- LIMK1 (LIM domain kinase 1)
- EXT2 (exostosin glycosyltransferase 2)
- SF3B4 (splicing factor 3b subunit 4)
- RECQL4 (RecQ like helicase 4)
- BMPR1B (bone morphogenetic protein receptor type 1B)
- SMC3 (structural maintenance of chromosomes 3)
- JAG1 (jagged canonical Notch ligand 1)
- GTF2I (general transcription factor IIi)
- FGFR1 (fibroblast growth factor receptor 1)
- PTDSS1 (phosphatidylserine synthase 1)
- POR (cytochrome p450 oxidoreductase)
- LRP4 (LDL receptor related protein 4)
- OBSL1 (obscurin like cytoskeletal adaptor 1)
- DLX3 (distal-less homeobox 3)
- B3GALT6 (beta-1,3-galactosyltransferase 6)
- SHOX (SHOX homeobox)
- TWIST1 (twist family bHLH transcription factor 1)
- KRAS (KRas proto-oncogene, GTPase)
- BRCA2 (BRCA2 DNA repair associated)
- FANCA (FA complementation group A)
- CCNQ (cyclin Q)
- ZIC3 (Zic family zinc finger 3)
- GDF5 (growth differentiation factor 5)
- DHODH (dihydroorotate dehydrogenase (quinone))
- CHSY1 (chondroitin sulfate synthase 1)
- XYLT1 (xylosyltransferase 1)
- SCARF2 (scavenger receptor class F member 2)
- CYP26B1 (cytochrome P450 family 26 subfamily B member 1)
- EIF4A3 (eukaryotic translation initiation factor 4A3)
- NPR2 (natriuretic peptide receptor 2)
- COLEC11 (collectin subfamily member 11)
- HDAC8 (histone deacetylase 8)
- TPM2 (tropomyosin 2)
- LMX1B (LIM homeobox transcription factor 1 beta)
- SETBP1 (SET binding protein 1)
- DYNC2H1 (dynein cytoplasmic 2 heavy chain 1)
- FANCE (FA complementation group E)
- MMP9 (matrix metallopeptidase 9)
- MAP2K1 (mitogen-activated protein kinase kinase 1)
- CHD7 (chromodomain helicase DNA binding protein 7)
- HOXA11 (homeobox A11)
- FLNA (filamin A)
- FGF10 (fibroblast growth factor 10)
- TNNT3 (troponin T3, fast skeletal type)
- RBM8A (RNA binding motif protein 8A)
- LMBR1 (limb development membrane protein 1)
- CUL7 (cullin 7)
- PRKAR1A (protein kinase cAMP-dependent type I regulatory subunit alpha)
- B2M (beta-2-microglobulin)
- CD96 (CD96 molecule)
- NRAS (NRAS proto-oncogene, GTPase)

Gene set: abnormality of the forearm
An abnormality of the lower arm. (Human Phenotype Ontology, HP_0002973)
Link: http://compbio.charite.de/hpoweb/showterm?id=HP:0002973
